Schwann cell development
Rattus norvegicus, Gene Ontology annotations

The process aimed at the progression of a Schwann cell over time, from initial commitment of the cell to a specific fate, to the fully functional differentiated cell. Schwann cells are found in the peripheral nervous system, where they insulate neurons and axons, and regulate the environment in which neurons function.

Identifier: GO:0014044
Parent terms: is a glial cell development; part of Schwann cell differentiation
Child terms with annotated genes: myelination in peripheral nervous system (33)
Aspect: biological process
Evidence codes: IEA electronic annotation; IEP expression pattern; ISO sequence orthology; ISS sequence or structural similarity

Genes annotated directly (5):
- Dag1 (dystroglycan 1): involved in, IEA; ISO
- Map2k1 (mitogen activated protein kinase kinase 1): involved in, IEA; ISO
- Nf1 (neurofibromin 1): acts upstream of or within, ISO | involved in, ISS
- Sos1 (SOS Ras/Rac guanine nucleotide exchange factor 1): involved in, IEA; ISO
- Tfap2a (transcription factor AP-2 alpha): involved in, IEP PMID:11553286

Genes annotated directly: acts upstream of or within, ISO (8):
- Lamb2 (laminin subunit beta 2)
- Pou3f1 (POU class 3 homeobox 1)
- Cdk5 (cyclin-dependent kinase 5)
- Ilk (integrin-linked kinase)
- Pou3f2 (POU class 3 homeobox 2)
- Med12 (mediator complex subunit 12)
- Pmp22 (peripheral myelin protein 22)
- Lgi4 (leucine-rich repeat LGI family, member 4)

Genes annotated directly: involved in, ISO (9):
- Erbb2 (erb-b2 receptor tyrosine kinase 2)
- Erbb3 (erb-b2 receptor tyrosine kinase 3)
- Grb2 (growth factor receptor bound protein 2)
- Hras (HRas proto-oncogene, GTPase)
- Map2k2 (mitogen activated protein kinase kinase 2)
- Mapk1 (mitogen activated protein kinase 1)
- Mapk3 (mitogen activated protein kinase 3)
- Nrg1 (neuregulin 1)
- Raf1 (Raf-1 proto-oncogene, serine/threonine kinase)

Further genes annotated to more specific terms (25):
- Cntnap1 (contactin associated protein 1)
- Akt1 (AKT serine/threonine kinase 1)
- Ski (Ski proto-oncogene)
- Plec (plectin)
- Pi4ka (phosphatidylinositol 4-kinase alpha)
- Slc25a46 (solute carrier family 25, member 46)
- Adgrg6 (adhesion G protein-coupled receptor G6)
- Sh3tc2 (SH3 domain and tetratricopeptide repeats 2)
- Sod1 (superoxide dismutase 1)
- Ntrk2 (neurotrophic receptor tyrosine kinase 2)
- Ndrg1 (N-myc downstream regulated 1)
- Itgb4 (integrin subunit beta 4)
- Arhgef10 (Rho guanine nucleotide exchange factor 10)
- Pals1 (protein associated with LIN7 1, MAGUK p55 family member)
- Myoc (myocilin)
- Ntrk3 (neurotrophic receptor tyrosine kinase 3)
- Fa2h (fatty acid 2-hydroxylase)
- Col6a1 (collagen type VI alpha 1 chain)
- Akt2 (AKT serine/threonine kinase 2)
- Pard3 (par-3 family cell polarity regulator)
- Dicer1 (dicer 1 ribonuclease III)
- Prx (periaxin)
- Adam22 (ADAM metallopeptidase domain 22)
- Ncmap (noncompact myelin associated protein)
- Sirt2 (sirtuin 2)
